Organism: Drosophila melanogaster
Source: Gene Ontology annotations
Aspect: cellular component
Evidence codes: IBA biological aspect of ancestor

Genes annotated directly (1):
- CG7137 (uncharacterized protein): part of, IBA

GO term: eNoSc complex
A chromatin silencing complex that recruits histone-modifying enzymes and upregulates silencing of rDNA in response to glucose starvation.
Identifier: GO:0061773
Synonyms: energy dependent nucleolar silencing complex
Parent terms: is a chromatin silencing complex; part of nucleolus
